Organism: Danio rerio
Source: Alliance of Genome Resources disease annotations
Evidence codes: IEA electronic annotation

Associated genes (1):
- aspscr1 (ASPSCR1 tether for SLC2A4, UBX domain containing): implicated via orthology, IEA based on ASPSCR1 (Hsa)

Disease: alveolar soft part sarcoma
A soft tissue cancer that is a slow growing tumor of an unknown origin that effects children and effects young adults.
Identifier: DOID:4239
Synonyms: adult alveolar soft part sarcoma; ASPS; childhood alveolar soft part sarcoma; pediatric alveolar soft part sarcoma
Parent terms: is a sarcoma; is a skeletal muscle cancer; is a Muscle Tissue Neoplasms
